GO term: renal protein absorption
Species: Macaca mulatta
Database: Gene Ontology annotations
Description: A renal system process in which proteins are taken up from the collecting ducts, glomerulus and proximal and distal loops of the nephron. In non-mammalian species, absorption may occur in related structures (e.g. protein absorption is observed in nephrocytes in Drosophila, see PMID:23264686).
Identifier: GO:0097017
Parent terms: is a renal absorption
Child terms with annotated genes: renal albumin absorption (1)
Aspect: biological process
Evidence codes: IBA biological aspect of ancestor; IEA electronic annotation

Genes annotated directly (2):
- GSN (gelsolin): involved in, IEA
- AMN (amnion associated transmembrane protein): involved in, IBA

Further genes annotated to more specific terms (1):
EDNRA
